Disease: early-onset vitamin B6-dependent epilepsy 1
Species: Xenopus tropicalis
Database: Alliance of Genome Resources disease annotations
Description: A pyridoxine-dependent epilepsy that has material basis in homozygous or compound heterozygous mutation in the PLPBP gene on chromosome 8p11.23.
Identifier: DOID:0080769
Synonyms: EPEO1; EPILEPSY, EARLY-ONSET, 1, VITAMIN B6-DEPENDENT; EPVB6D; PDE-PLPBP; PLPBP-RELATED CONDITION
Parent terms: is a pyridoxine-dependent epilepsy
Evidence codes: IEA electronic annotation

Associated genes (1):
- plpbp (pyridoxal phosphate binding protein): implicated via orthology, IEA based on PLPBP (Hsa), YBL036C (Sce), plpbp (Dre)
